GO term: dendritic branch point
Species: Drosophila melanogaster
Database: Gene Ontology annotations
Description: The part of a dendritic tree where it branches, giving rise to a dendritic branch.
Identifier: GO:1990033
Synonyms: branch point of dendrite
Parent terms: is a neuron projection branch point; part of dendritic tree
Aspect: cellular component
Evidence codes: IDA direct assay

Genes annotated directly (1):
- Lrrk (Leucine-rich repeat kinase): located in, IDA PMID:26216903
